Gene set: GLRB
Species: Homo sapiens
Database: Enrichr library BioPlex 2017
Set type: proteins that physically interact with the named protein or belong to its complex
Resource: http://bioplex.hms.harvard.edu/

Genes (10):
ASIC4, BTNL8, CHRNA3, CLEC2D, GABRA3, GRIA3, NEMP1, NRN1, TCTN2, TMPRSS11B
